Organism: Homo sapiens
Source: Enrichr library PhenGenI Association 2021
Set type: genes mapped to variants associated with a trait
Resource: https://www.ncbi.nlm.nih.gov/gap/phegeni

Genes (24):
- NEUROD6 (neuronal differentiation 6)
- DNAH11 (dynein axonemal heavy chain 11)
- ITPRID1 (ITPR interacting domain containing 1)
- ERCC6L2-AS1 (ERCC6L2 antisense RNA 1)
- BMPR1B (bone morphogenetic protein receptor type 1B)
- STIM2 (stromal interaction molecule 2)
- KRT18P24 (keratin 18 pseudogene 24)
- PSMA7P1 (proteasome subunit alpha 7 pseudogene 1)
- MIR3169 (microRNA 3169)
- ERICH3-AS1 (ERICH3 antisense RNA 1)
- CSMD1 (CUB and Sushi multiple domains 1)
- LINC00378 (long independently transcribed non-coding RNA 378)
- RPL31P39 (ribosomal protein L31 pseudogene 39)
- GRM8 (glutamate metabotropic receptor 8)
- COX10-DT (COX10 divergent transcript)
- ERICH3 (glutamate rich 3)
- PDLIM5 (PDZ and LIM domain 5)
- TRPM3 (transient receptor potential cation channel subfamily M member 3)
- RIPK2 (receptor interacting serine/threonine kinase 2)
- MRPL51P1 (mitochondrial ribosomal protein L51 pseudogene 1)
- CHCHD2P9 (coiled-coil-helix-coiled-coil-helix domain containing 2 pseudogene 9)
- AK4P4 (adenylate kinase 4 pseudogene 4)
- MLANA (melan-A)
- RNA5SP272 (RNA, 5S ribosomal pseudogene 272)

Gene set: Parietal Lobe
